Gene list: shc
Organism: Homo sapiens
Source: Harmonizome dataset Phosphosite Textmining Biological Term Annotations
Set type: biological term
Association: protein-biological term associations by occurrence of biological term in abstracts of publications describing phosphosite on protein
Measurement: association by text-mining

Genes (83):
- ABL1 (ABL proto-oncogene 1, non-receptor tyrosine kinase)
- AGTR1 (angiotensin II receptor type 1)
- AKT1 (AKT serine/threonine kinase 1)
- ALK (ALK receptor tyrosine kinase)
- APP (amyloid beta precursor protein)
- BCR (BCR activator of RhoGEF and GTPase)
- BLVRA (biliverdin reductase A)
- CALD1 (caldesmon 1)
- CBL (Cbl proto-oncogene)
- CDH2 (cadherin 2)
- CEACAM1 (CEA cell adhesion molecule 1)
- CREB1 (cAMP responsive element binding protein 1)
- CSF1R (colony stimulating factor 1 receptor)
- CSF2RB (colony stimulating factor 2 receptor subunit beta)
- CSF3R (colony stimulating factor 3 receptor)
- DCC (DCC netrin 1 receptor)
- DDR1 (discoidin domain receptor tyrosine kinase 1)
- DDR2 (discoidin domain receptor tyrosine kinase 2)
- DOK2 (docking protein 2)
- EGFR (epidermal growth factor receptor)
- EPHB3 (EPH receptor B3)
- EPOR (erythropoietin receptor)
- ERBB2 (erb-b2 receptor tyrosine kinase 2)
- ERBB4 (erb-b2 receptor tyrosine kinase 4)
- ETV6 (ETS variant transcription factor 6)
- FGFR1 (fibroblast growth factor receptor 1)
- FLT3 (fms related receptor tyrosine kinase 3)
- FLT4 (fms related receptor tyrosine kinase 4)
- GAB1 (GRB2 associated binding protein 1)
- GAB2 (GRB2 associated binding protein 2)
- GSK3B (glycogen synthase kinase 3 beta)
- IGF1R (insulin like growth factor 1 receptor)
- IL21R (interleukin 21 receptor)
- IL2RB (interleukin 2 receptor subunit beta)
- IL4R (interleukin 4 receptor)
- INPP5D (inositol polyphosphate-5-phosphatase D)
- INPPL1 (inositol polyphosphate phosphatase like 1)
- INSR (insulin receptor)
- IRS1 (insulin receptor substrate 1)
- ITGB3 (integrin subunit beta 3)
- ITGB4 (integrin subunit beta 4)
- KCNA3 (potassium voltage-gated channel subfamily A member 3)
- KDR (kinase insert domain receptor)
- KIDINS220 (kinase D interacting substrate 220)
- KIT (KIT proto-oncogene, receptor tyrosine kinase)
- LAT (linker for activation of T cells)
- LRP1 (LDL receptor related protein 1)
- MAPK1 (mitogen-activated protein kinase 1)
- MAPK14 (mitogen-activated protein kinase 14)
- MAPK3 (mitogen-activated protein kinase 3)
- MET (MET proto-oncogene, receptor tyrosine kinase)
- MPL (MPL proto-oncogene, thrombopoietin receptor)
- MS4A2 (membrane spanning 4-domains A2)
- MST1R (macrophage stimulating 1 receptor)
- MYL12B (myosin light chain 12B)
- NTRK1 (neurotrophic receptor tyrosine kinase 1)
- NTRK2 (neurotrophic receptor tyrosine kinase 2)
- NTRK3 (neurotrophic receptor tyrosine kinase 3)
- OSMR (oncostatin M receptor)
- PDGFRB (platelet derived growth factor receptor beta)
- PLA2G4A (phospholipase A2 group IVA)
- PLCG1 (phospholipase C gamma 1)
- PLSCR1 (phospholipid scramblase 1)
- PPP1R12A (protein phosphatase 1 regulatory subunit 12A)
- PRKCD (protein kinase C delta)
- PTK2 (protein tyrosine kinase 2)
- RAF1 (Raf-1 proto-oncogene, serine/threonine kinase)
- RET (ret proto-oncogene)
- RPS6KA1 (ribosomal protein S6 kinase A1)
- SHC1 (SHC adaptor protein 1)
- SHC3 (SHC adaptor protein 3)
- SHCBP1 (SHC binding and spindle associated 1)
- SRC (SRC proto-oncogene, non-receptor tyrosine kinase)
- STAT1 (signal transducer and activator of transcription 1)
- STAT3 (signal transducer and activator of transcription 3)
- STAT5A (signal transducer and activator of transcription 5A)
- STAT5B (signal transducer and activator of transcription 5B)
- SYK (spleen associated tyrosine kinase)
- TGFBR2 (transforming growth factor beta receptor 2)
- TOM1L1 (target of myb1 like 1 membrane trafficking protein)
- VAV1 (vav guanine nucleotide exchange factor 1)
- YWHAZ (tyrosine 3-monooxygenase/tryptophan 5-monooxygenase activation protein zeta)
- ZAP70 (zeta chain of T cell receptor associated protein kinase 70)
